Organism: Rattus norvegicus
Source: miEAA, GO Annotations mature

microRNAs (1):
- rno-miR-126a-3p

microRNA set: positive regulation of inflammatory response (GO:0050729)
